Curated Gene Ontology annotations of one organism
Evidence codes: ISS sequence or structural similarity

cytoplasm (cellular component, GO:0005737)
- glnA (Glutamine synthetase): located in, ISS

glutamine synthetase activity (molecular function, GO:0004356)
- glnA: enables, ISS

Organism: Streptomyces filamentosus
